# glutamate receptor binding (GO:0035254)

Organism: Rattus norvegicus
Source: miEAA, GO Annotations indirect mature

microRNAs (3):
- rno-miR-132-3p
- rno-miR-139-5p
- rno-miR-181a-5p
